Disease: endometriosis
Species: Xenopus laevis
Database: Alliance of Genome Resources disease annotations
Description: A female reproductive system disease characterized by the growth of endometrial tissue outside the uterine body.
Identifier: DOID:289
Synonyms: ENDO1; endometrioma; endometriomas; endometrioses
Parent terms: is a female reproductive system disease
Child terms with annotated genes: endosalpingiosis (2); endometrial cancer (231); endometriosis of uterus (4)
Evidence codes: IEA electronic annotation

Associated genes (43):
- ar.L (androgen receptor L homeolog): implicated via orthology, IEA based on AR (Hsa)
- bcl2.L (B-cell CLL/lymphoma 2 L homeolog): marker via orthology, IEA based on BCL2 (Hsa)
- bcl2.S (B-cell CLL/lymphoma 2 S homeolog): marker via orthology, IEA based on BCL2 (Hsa)
- cd36.L (CD36 molecule (CD36 blood group) L homeolog): marker via orthology, IEA based on CD36 (Hsa)
- cd36.S (CD36 molecule (CD36 blood group) S homeolog): marker via orthology, IEA based on CD36 (Hsa)
- csf1.S (colony stimulating factor-1 S homeolog): marker via orthology, IEA based on CSF1 (Hsa)
- ctnnb1.L (catenin beta 1 L homeolog): marker via orthology, IEA based on CTNNB1 (Hsa)
- ctnnb1.S (catenin beta 1 S homeolog): marker via orthology, IEA based on CTNNB1 (Hsa)
- cxcl8a.L (C-X-C motif chemokine ligand 8a gene 1 L homeolog): marker via orthology, IEA based on CXCL8 (Hsa)
- cxcl8a.S (C-X-C motif chemokine ligand 8a gene 1 S homeolog): marker via orthology, IEA based on CXCL8 (Hsa)
- cyp19a1.L (cytochrome P450 family 19 subfamily A member 1 L homeolog): marker via orthology, IEA based on CYP19A1 (Hsa)
- cyp1a1.L (cytochrome P450 family 1 subfamily A member 1 L homeolog): marker via orthology, IEA based on CYP1A1 (Hsa)
- cyp1a1.S (cytochrome P450 family 1 subfamily A member 1 S homeolog): marker via orthology, IEA based on CYP1A1 (Hsa)
- dnmt1.L (DNA methyltransferase 1 L homeolog): marker via orthology, IEA based on DNMT1 (Hsa)
- dnmt1.S (DNA methyltransferase 1 S homeolog): marker via orthology, IEA based on DNMT1 (Hsa)
- dnmt3a.L (DNA (cytosine-5-)-methyltransferase 3 alpha L homeolog): marker via orthology, IEA based on DNMT3A (Hsa)
- dnmt3a.S (DNA (cytosine-5-)-methyltransferase 3 alpha S homeolog): marker via orthology, IEA based on DNMT3A (Hsa)
- ebag9.L (estrogen receptor binding site associated, antigen, 9 L homeolog): marker via orthology, IEA based on EBAG9 (Hsa)
- ebag9.S (estrogen receptor binding site associated, antigen, 9 S homeolog): marker via orthology, IEA based on EBAG9 (Hsa)
- esr1.L (estrogen receptor 1 L homeolog): implicated via orthology, IEA based on ESR1 (Hsa)
- esr1.S (estrogen receptor 1 S homeolog): implicated via orthology, IEA based on ESR1 (Hsa)
- fgfr2.L (fibroblast growth factor receptor 2 L homeolog): marker via orthology, IEA based on FGFR2 (Hsa)
- fgfr2.S (fibroblast growth factor receptor 2 S homeolog): marker via orthology, IEA based on FGFR2 (Hsa)
- foxp3.L (forkhead box P3 L homeolog): marker via orthology, IEA based on FOXP3 (Hsa)
- foxp3.S (forkhead box P3 S homeolog): marker via orthology, IEA based on FOXP3 (Hsa)
- gc.S (group-specific component (vitamin D binding protein) S homeolog): marker via orthology, IEA based on GC (Hsa)
- ghrh.L (growth hormone releasing hormone L homeolog): marker via orthology, IEA based on GHRH (Hsa)
- ifng.L (interferon gamma L homeolog): marker via orthology, IEA based on IFNG (Hsa)
- ifng.S (interferon gamma S homeolog): marker via orthology, IEA based on IFNG (Hsa)
- mdk.L (midkine L homeolog): marker via orthology, IEA based on MDK (Hsa)
- mdk.S (midkine S homeolog): marker via orthology, IEA based on MDK (Hsa)
- pgr.L (progesterone receptor L homeolog): implicated via orthology, IEA based on PGR (Hsa)
- pgr.S (progesterone receptor S homeolog): implicated via orthology, IEA based on PGR (Hsa)
- plk1.L (polo like kinase 1 L homeolog): marker via orthology, IEA based on PLK1 (Hsa)
- plk1.S (polo like kinase 1 S homeolog): marker via orthology, IEA based on PLK1 (Hsa)
- ptges.L (prostaglandin E synthase L homeolog): marker via orthology, IEA based on PTGES (Hsa)
- ptges.S (prostaglandin E synthase S homeolog): marker via orthology, IEA based on PTGES (Hsa)
- ptk2.L (protein tyrosine kinase 2 L homeolog): marker via orthology, IEA based on PTK2 (Hsa)
- ptk2.S (protein tyrosine kinase 2 S homeolog): marker via orthology, IEA based on PTK2 (Hsa)
- ptpn22.L (protein tyrosine phosphatase non-receptor type 22 L homeolog): implicated via orthology, IEA based on PTPN22 (Hsa)
- serpinf1.L (serpin peptidase inhibitor, clade F (alpha-2 antiplasmin, pigment epithelium derived factor), member 1 L homeolog): implicated via orthology, IEA based on SERPINF1 (Hsa)
- vip.L (vasoactive intestinal peptide L homeolog): marker via orthology, IEA based on VIP (Hsa)
- vip.S (vasoactive intestinal peptide S homeolog): marker via orthology, IEA based on VIP (Hsa)

Further genes annotated to more specific terms (212):
akt2.L, akt2.S, angpt1.L, angpt1.S, apc.L, apc.S, apex1.L, apex1.S, areg.L, areg.S, arid1a.L, arid1a.S, atm.L, atp7b.L, atp7b.S, aurka.L, aurka.S, aurkb.L, aurkb.S, axin2l.L, axin2l.S, bag1.L, bet1l.S, birc5.L, birc5.S,
birc5l.L, birc5l.S, bmp4.L, bmp4.S, braf.L, braf.S, brca2.L, bsg.L, bsg.S, ccnb1.2.L, ccnb1.2.S, ccnb1.L, ccnb1.S, ccne1.L, ccne1.S, cd59.L, cd82.L, cd82.S, cd9.S, cdc25b.L, cdc25b.S, cdc25c.L, cdc25c.S, cdh1.L, cdh1.S,
cdh13.L, cdh13.S, cdk2.L, cdk2.S, cga.L, cga.S, chek2.L, comt.2.S, comt.L, comt.S, daxx.L, eftud2.L, eftud2.S, egf.L, egfr.L, egfr.S, erap1.L, erap1.S, erbb2.L, erbb2.S, erbb3.L, erbb3.S, erbb4.L, erbb4.S, fgf1.L,
fgf1.S, fgf2.L, fgf2.S, fgf7.L, fgf7.S, foxo3.L, foxo3.S, grb2.L, grb2.S, gsk3b.L, gsk3b.S, hdac3.S, hras.L, htra2.S, il10.L, il10.S, inha.L, inha.S, inhba.L, inhba.S, jak1.L, jak1.S, jun.L, jun.S, jup.L,
jup.S, kdr.L, kdr.S, kiss1.S, kit.L, kit.S, krasl.L, krasl.S, lnpep.L, lnpep.S, lta.L, lta.S, mapk1.L, mapk1.S, mcph1.L, mcph1.S, mei1.L, mlh1.S, mlh3.L, mmp2.S, mmp7.L, mmp7.S, mmp8.L, mmp8.S, mmp9.2.L,
mmp9.2.S, mmp9.S, mre11.L, msh2.L, msh3.L, msh6.L, ncoa1.L, ncoa1.S, ncor2.L, ncor2.S, nkx2-1.L, nos3.L, notch1.L, notch1.S, notch4.S, pdcd10.L, pdcd10.S, pdgfra.L, pdgfra.S, pdgfrb.S, pgm1.L, pgm1.S, pik3cb.L, pik3cb.S, pik3r1.L,
pik3r1.S, pole.L, prkca.L, prkca.S, pten.L, pten.S, ptgs1.S, rad21.L, rad21.S, rassf1.L, rassf1.S, rnf43.L, rnf43.S, runx1.L, runx1.S, runx3.L, runx3.S, smad10.L, smad10.S, smad2.L, smad2.S, smad3.L, smad3.S, smad4.L, smad4.S,
smad7.L, smad7.S, socs2.L, socs2.S, spag9.L, spag9.S, sparc.L, sparc.S, st14.L, st14.S, stk11.L, stk11.S, sult1a1.S, sult1e1.L, tes.L, tes.S, tgfbr3.L, tgfbr3.S, timp2.L, timp2.S, tnfrsf1a.L, tnfrsf1a.S, tp53.L, tp53.S, tsg101.L,
tsg101.S, tymp.L, wif1.L, wif1.S, wnt2.L, wnt2.S, wnt4.L, wnt4.S, wnt5a.L, wnt5a.S, wt1.L, wt1.S
